# ST13

Organism: Homo sapiens
Source: miEAA, NPInter mature

microRNAs (58):
hsa-miR-103a-2-5p, hsa-miR-105-3p, hsa-miR-107, hsa-miR-1179, hsa-miR-1184, hsa-miR-128-3p, hsa-miR-139-3p, hsa-miR-140-3p, hsa-miR-142-3p, hsa-miR-146a-3p, hsa-miR-146b-3p, hsa-miR-183-3p, hsa-miR-186-3p, hsa-miR-188-3p, hsa-miR-18a-3p, hsa-miR-18b-3p, hsa-miR-197-3p, hsa-miR-203a-3p, hsa-miR-214-3p, hsa-miR-26b-3p, hsa-miR-302c-3p, hsa-miR-31-3p, hsa-miR-3123, hsa-miR-3128, hsa-miR-3133,
hsa-miR-3148, hsa-miR-3161, hsa-miR-412-3p, hsa-miR-4310, hsa-miR-4311, hsa-miR-466, hsa-miR-488-3p, hsa-miR-505-3p, hsa-miR-509-3-5p, hsa-miR-509-3p, hsa-miR-511-5p, hsa-miR-526b-3p, hsa-miR-548a-5p, hsa-miR-548b-3p, hsa-miR-548c-3p, hsa-miR-548d-3p, hsa-miR-548g-3p, hsa-miR-548h-5p, hsa-miR-548i, hsa-miR-548j-5p, hsa-miR-548n, hsa-miR-548s, hsa-miR-548w, hsa-miR-551b-3p, hsa-miR-556-3p,
hsa-miR-559, hsa-miR-577, hsa-miR-582-3p, hsa-miR-590-3p, hsa-miR-603, hsa-miR-618, hsa-miR-6835-3p, hsa-miR-873-5p
